Organism: Homo sapiens
Source: Harmonizome dataset Reactome Pathways 2024
Set type: pathway
Association: protein-pathway associations from curated pathways
Measurement: association by literature curation

Genes (36):
- H2BC9 (H2B clustered histone 9)
- H2AC7 (H2A clustered histone 7)
- H2BC14 (H2B clustered histone 14)
- H2AC20 (H2A clustered histone 20)
- MUTYH (mutY DNA glycosylase)
- TERF2 (telomeric repeat binding factor 2)
- H2AC18 (H2A clustered histone 18)
- H2BC4 (H2B clustered histone 4)
- TINF2 (TERF1 interacting nuclear factor 2)
- ACD (ACD shelterin complex subunit and telomerase recruitment factor)
- H2BC1 (H2B clustered histone 1)
- H2BC5 (H2B clustered histone 5)
- H2BC12L (H2B clustered histone 12 like)
- OGG1 (8-oxoguanine DNA glycosylase)
- H2BC11 (H2B clustered histone 11)
- H2BC13 (H2B clustered histone 13)
- TERF1 (telomeric repeat binding factor 1)
- MPG (N-methylpurine DNA glycosylase)
- TERF2IP (TERF2 interacting protein)
- H2BC15 (H2B clustered histone 15)
- H3-4 (H3.4 histone, cluster member)
- H2BC3 (H2B clustered histone 3)
- H2BC17 (H2B clustered histone 17)
- H2AC14 (H2A clustered histone 14)
- H4C1 (H4 clustered histone 1)
- H2BC12 (H2B clustered histone 12)
- H2AC4 (H2A clustered histone 4)
- H2BC26 (H2B clustered histone 26)
- NEIL3 (nei like DNA glycosylase 3)
- H2AB1 (H2A.B variant histone 1)
- H2AZ2 (H2A.Z variant histone 2)
- POT1 (protection of telomeres 1)
- H2BC21 (H2B clustered histone 21)
- H2AJ (H2A.J histone)
- H2AX (H2A.X variant histone)
- H2AC6 (H2A clustered histone 6)

Set: Depurination
The disruption of the bond between the sugar in the backbone and the A or G base, causing the base to be removed and leaving a depurinated sugar. (Gene Ontology, GO_0045007)
Link: https://reactome.org/PathwayBrowser/#/R-HSA-73927
